RCL1 (Homo sapiens): relations recorded in MSigDB transcription factor motif sets

RCL1 has its expression controlled by ARNT; ELF1; FOXF2; FOXO4; MAX; MYC; MYCN; PAX2; PPARA; SP1; VDR.